microRNA set: RBM14-RBM4
Species: Homo sapiens
Database: miEAA, miRTarBase mature

microRNAs (9):
hsa-miR-1252-5p, hsa-miR-4747-5p, hsa-miR-4773, hsa-miR-4790-3p, hsa-miR-5196-5p, hsa-miR-548v, hsa-miR-6126, hsa-miR-6864-5p, hsa-miR-8080
